microRNA set: negative regulation of interleukin-23 production (GO:0032707)
Species: Rattus norvegicus
Database: miEAA, GO Annotations indirect mature

microRNAs (4):
rno-miR-124-3p, rno-miR-181c-5p, rno-miR-199a-5p, rno-miR-27a-3p
